# 3-dehydrosphinganine reductase activity

Organism: Macaca mulatta
Source: Gene Ontology annotations
Aspect: molecular function
Evidence codes: IBA biological aspect of ancestor; IEA electronic annotation

Catalysis of the reaction: NADP+ + sphinganine = 3-dehydrosphinganine + H+ + NADPH.

Genes annotated directly (1):
- KDSR (3-ketodihydrosphingosine reductase): enables, IEA; IBA

Identifier: GO:0047560
Parent terms: is a oxidoreductase activity, acting on the CH-OH group of donors, NAD or NADP as acceptor
